Organism: Xenopus laevis
Source: Alliance of Genome Resources disease annotations
Evidence codes: IEA electronic annotation

Associated genes (2):
- b9d1.L (B9 protein domain 1 L homeolog): implicated via orthology, IEA based on B9D1 (Hsa)
- b9d1.S (B9 protein domain 1 S homeolog): implicated via orthology, IEA based on B9D1 (Hsa)

Disease: Meckel syndrome 9
A Meckel syndrome that has material basis in compound heterozygous mutation in the B9D1 gene on chromosome 17p11.2.
Identifier: DOID:0061294
Synonyms: Meckel Syndrome, Type 9; MKS9
Parent terms: is a autosomal recessive disease; is a Meckel syndrome
